guanyl nucleotide binding
Bos taurus, Gene Ontology annotations

Binding to a guanyl nucleotide, consisting of guanosine esterified with (ortho)phosphate.

Identifier: GO:0019001
Parent terms: is a purine nucleotide binding
Child terms with annotated genes: guanyl deoxyribonucleotide binding (1); guanyl ribonucleotide binding (350)
Aspect: molecular function
Further genes annotated only to more specific terms: 339
Evidence codes: IEA electronic annotation

Genes annotated directly: enables, IEA (14):
GNAL, GNA11, GNAI2, GNA12, GNAS, GNAT3, GNAO1, GNAT1, GNAI1, GNA13, GNAQ, GNAT2, GNA15, GNA14
